Organism: Homo sapiens
Source: miEAA, miRPathDB GO Biological process mature

microRNAs (13):
hsa-miR-133b hsa-miR-144-3p hsa-miR-181a-5p hsa-miR-181b-5p hsa-miR-222-3p hsa-miR-30a-5p hsa-miR-34a-5p hsa-miR-3617-5p hsa-miR-574-3p hsa-miR-615-3p hsa-miR-641 hsa-miR-6826-5p hsa-miR-9-5p

microRNA set: modulation by virus of host morphology or physiology
